# Hypothermia, natural

Organism: Homo sapiens
Source: DisGeNET, all sources
Class: Finding

Score 0.3 or more (14):
CHRNB2 CNR1 GCG GNRH1 IL12A IL12B LHB NOS2 PRKCD SOD1 TNF TRH TSHB NCF1

Score 0.1 to 0.3 (37):
- FAS (Fas cell surface death receptor)
- FASLG (Fas ligand)
- BCL2 (BCL2 apoptosis regulator)
- HSF1 (heat shock transcription factor 1)
- CXCL10 (C-X-C motif chemokine ligand 10)
- MDM2 (MDM2 proto-oncogene)
- CCL20 (C-C motif chemokine ligand 20)
- ACADL (acyl-CoA dehydrogenase long chain)
- ACADSB (acyl-CoA dehydrogenase short/branched chain)
- ACADVL (acyl-CoA dehydrogenase very long chain)
- ATP7A (ATPase copper transporting alpha)
- SLC25A20 (solute carrier family 25 member 20)
- DBH (dopamine beta-hydroxylase)
- DGUOK (deoxyguanosine kinase)
- HLA-DRB1 (major histocompatibility complex, class II, DR beta 1)
- HMGCL (3-hydroxy-3-methylglutaryl-CoA lyase)
- MT-ATP6 (mitochondrially encoded ATP synthase 6)
- MT-ND1 (mitochondrially encoded NADH dehydrogenase 1)
- MT-ND2 (mitochondrially encoded NADH dehydrogenase 2)
- MT-ND3 (mitochondrially encoded NADH dehydrogenase 3)
- MT-ND4 (mitochondrially encoded NADH dehydrogenase 4)
- MT-ND5 (mitochondrially encoded NADH dehydrogenase 5)
- MT-ND6 (mitochondrially encoded NADH dehydrogenase 6)
- MT-TK (mitochondrially encoded tRNA lysine)
- MT-TL1 (mitochondrially encoded tRNA leucine 1 (UUA/G))
- MT-TV (mitochondrially encoded tRNA valine)
- MT-TW (mitochondrially encoded tRNA tryptophan)
- PURA (purine rich element binding protein A)
- SCN9A (sodium voltage-gated channel alpha subunit 9)
- SCN10A (sodium voltage-gated channel alpha subunit 10)
- TSPYL1 (TSPY like 1)
- PAX8 (paired box 8)
- SCN11A (sodium voltage-gated channel alpha subunit 11)
- ABCA12 (ATP binding cassette subfamily A member 12)
- P4HTM (prolyl 4-hydroxylase, transmembrane)
- BTNL2 (butyrophilin like 2)
- MICOS13 (mitochondrial contact site and cristae organizing system subunit 13)

Score below 0.1, mostly text-mined (1):
- IL6 (interleukin 6)

UMLS: C0020672
